Organism: Homo sapiens
Source: ChEA3 tissue library, lymphatic
Content: genes co-expressed with the factor in samples of this tissue

Co-expressed genes (300):
RP11-369J21.13, RP11-249L12.1, AC007875.2, RP3-511B24.5, RP11-23J9.6, TUBA3C, ESRRAP2, RP11-402G3.5, GPR79P, RP11-505K9.4, CTD-2666L21.1, AC004381.8, RP11-407P15.1, C16orf82, ALX3, AC009120.3, CATSPERZ, GNRHR, RP11-111F5.5, RNY4P13, SMURF2P1, AC016582.2, MRPL35P3, H2BC1, CXorf51B,
RP11-402G3.3, RP11-382B18.5, ANKRD18CP, RP5-937E21.8, XXBAC-BPG32J3.20, SMIM2, GS1-600G8.4, STRIP1, RP11-84A14.6, AF011889.5, NR2E3, CSPG4P5, DEFB109D, AC005779.2, RFX4, ATE1OSP, AC010547.9, PFN1P3, TRPC5OS, TRGV1, GCSHP3, GS1-259H13.13, RP11-128B16.5, RP11-756A22.7, CCDC196,
TSSK1B, ANKRD20A5P, RP11-574E24.3, HCG27, RP11-763B22.3, PPP1R2P1, VPS11, RP13-33H18.1, AC096579.13, ZFP90, MATN1, CCDC150P1, PPP1R2B, PPP1R2, RP11-141C7.2, RPL23AP87, BMS1P4, CST13P, PDZK1P1, PSPC1P1, XX-FW81066F1.2, NUPR2, BMS1P7, CD99P1, CCDC180,
SUGT1P1, CTD-2547E10.6, INCA1, OR5BK1P, CTD-2313N18.7, RP11-453E17.3, HCG22, RP11-795F19.5, ABHD16A, ZNF518A, LRRC7, PFN1P4, OR7E47P, DEFB109B, RP11-50E11.2, HSFY2, PKD1L3, ADAM7, SCAMP1, RNASE11, CSPG4P11, ZBTB45P1, SRP54-AS1, ALG1L2, RP11-23J9.7,
RP11-6L6.2, E2F4, NOL12, GLUD1P2, RASA4DP, POLR1HASP, CCDC192, LINC00674, RP11-108M9.5, RP11-1223D19.1, PARGP1, RPL23AP53, RP11-123K3.4, PDPK2P, SERGEF, AC093642.5, RP11-27I1.4, NBPF1, PFN1P6, RPS21P4, RP3-465N24.5, LA16C-306E5.2, RP1-302G2.5, RP11-343C2.7, ARMH4,
SPNS1, LRRC37BP1, RP11-55J15.2, ENPP7P1, RP11-104G3.2, MRPS31P4, TMEM191A, RP11-295P9.13, RP11-392E22.5, FIGNL2, RP11-236F9.2, PRM2, CSPG4P10, RP11-403I13.9, DCP1A, RP11-74M13.5, RP11-343C2.9, FAM238A, GFOD3P, POLDIP2, PCBP2P1, RPSAP65, RP11-6B6.3, PRM1, WEE2,
ULK4P2, RBBP4P2, CASP8AP2, RP11-553K23.2, CT83, TPTE, PDPR, RP11-458D21.5, AC092651.1, RP1-172N19.1, MIPEPP3, BMS1P3, INHCAP, SULT1A2, SEPTIN14P19, RP11-215A19.2, TMEM202, WASHC2EP, FER1L5, ADAM20P1, PGBD4P3, ST3GAL1P1, RP11-303G3.6, HMGB3P20, AC213203.1,
PFN1P8, RP11-113C12.4, PAIP2, TRIM26BP, RP11-206L10.8, SUGT1P3, CCDC179, RP11-403I13.4, AC068279.3, EEF1DP2, EIF4ENIF1, CAPN3, RP1-37E16.12, RPL23AP34, RP11-69H7.2, ZNF550, RP11-43F13.1, MDP1, RP11-475I24.9, RP11-495P10.10, NKX6-2, RP11-894J14.5, ACOT6, SEC22B, R3HDM2,
CEP164P1, NKAPP1, BBOF1, RP4-614O4.11, RP3-461F17.3, RP11-322N21.2, TRGV2, BMS1, TSTD3P, KCNJ13, ERICH6, DNAAF4, GPR162, RP11-262H14.11, MRPS31P5, CH17-478G19.2, CDIPTOSP, SYNJ2BP-COX16, UBE2Q2P1, CH17-270A2.2, FUT4, CSNK1G1, OR2C3, PARG, WASHC2FP,
MICE, OR7E126P, VMA12, TUBA3E, POM121L9P, BMS1P2, CCDC200, AC000095.12, PDXDC1, TEX21P, CFAP99, PDPK1, TBC1D14, KIF27, RP11-244E17.1, ADRB3, PDXDC2P, AC023908.1, MRPL46, RP1-283E3.4, RP11-885B4.2, RP5-905H7.10, SDHAP1, AC010980.2, C10orf143,
LINC00680, ERVMER34-1, AC092835.2, GAPDHS, CCDC197, RP11-513O17.1, SLC71A3P, BRD3OS, RIOX1, TP53TG3D, RP11-690I21.3, GOLGA8M, TAS2R1, RP11-113D6.10, SLC30A5, TMEM191C, C6orf47, ERVK3-1, FAM90A2P, TZMP1, RP13-726E6.2, THTPA, NBPF5P, RP11-73B2.6, RP11-504P24.3,
TMEM102, PTCHD3P1, TMC3, TDH, CH17-472G23.2, BEND3P3, AP005242.1, REP15, GS1-114I9.3, KIZ, CYP4F25P, DCAF8L2, TMEM265, RP11-574K11.31, JRK, SUGT1, RP11-15H20.8, RAB40AL, TMEM191B, RP13-210D15.9, ZNF512, AC007272.3, RFPL3S, PLA2G15, RP11-611O2.3

Transcription factor: ZNF705E (zinc finger protein 705E, pseudogene)
